CREB1 (mouse)
Mus musculus, Enrichr library TRANSFAC and JASPAR PWMs

Set type: genes with a predicted binding motif of a transcription factor near the promoter
Resource: http://jaspar.genereg.net/html/DOWNLOAD/

Genes (849):
Septin11, Selenof, 2310033P09Rik, 2610528J11Rik, 4930524B15Rik, 4930526I15Rik, 4931429L15Rik, Marchf6, Marchf8, Aanat, Aatf, Abca15, Abcf3, Abhd13, Abhd15, Abhd18, Abtb3, Acadm, Acd, Acot13, Acsl3, Acsl4, Actrt3, Adam10, Adamts15,
Adamtsl3, Adcy10, Adm2, Adprs, Aebp1, Aebp2, Ago3, Ahcyl1, Ahcyl2, AI597468, Aip, AK129341, Ak2, Aldh4a1, Alkbh4, Amacr, Amer3, Ampd2, Ankrd10, Ankrd42, Ankrd44, Ankrd6, Ankrd9, Anks1, Anks3,
Aoc2, Ap4m1, Apbb1, Aph1c, Araf, Arap2, Arf4, Arhgdia, Arhgef10l, Arhgef26, Arl3, Armcx3, Arpc4, Arpc5l, Asb1, Asb4, Aspscr1, Ate1, Atg2a, Atl3, Atp10d, Atp6v0a2, Atp6v0c, Atp6v0e, Atp8b1,
Atrip, Atxn7, Aup1, Avpr1a, Azi2, Bag3, Banf1, Batf3, BC017612, BC049730, Bcam, Bcl2l11, Bcs1l, Bend6, Bfsp2, Bloc1s3, Bok, Borcs5, Brat1, Brdt, Brf1, Brme1, Bscl2, Btbd6, Btbd9,
C030006K11Rik, C78339, C9orf72, Ca11, Cacna1s, Calcoco1, Calcr, Calm1, Calm3, Capsl, Carmil2, Casp14, Cbs, Cc2d1a, Ccdc125, Ccdc166, Ccdc171, Ccdc25, Ccdc63, Ccdc81, Ccdc91, Ccl28, Ccnh, Ccnl2, Ccno,
Ccnt1, Ccz1, Cd2ap, Cdc25b, Cdc42, Cdc45, Cdca8, Cdh8, Cdk13, Cdk6, Cebpb, Cebpd, Cenpa, Cenpf, Cenpk, Cep43, Cep76, Cercam, Cers1, Cetn2, Cfap96, Cfl1, Chchd3, Chgb, Chkb,
Chst15, Chst2, Churc1, Ciao1, Cibar1, Cirbp, Cirsr, Ckap2, Clcn6, Clip2, Clptm1l, Cmya5, Cog2, Coil, Col6a6, Colgalt2, Coro1a, Cox20, Cphx1, Cpne3, Creb1, Crk, Crtac1, Csgalnact2, Cuta,
Cux1, Cx3cr1, Cxcl12, Cxxc5, Cyp4a10, Cyp4a31, Cyp4a32, Dad1, Dapp1, Dbt, Dcun1d2, Ddah1, Ddx21, Ddx3x, Dennd3, Depdc1a, Dhrsx, Dhx40, Disc1, Dlgap4, Dlk2, Dmrtc1a, Dnai3, Dnaja4, Dnajc16,
Dnajc17, Dnajc6, Doc2a, Dop1a, Dop1b, Dpy19l3, Drd1, Drd5, Dtnbp1, Dtymk, Dusp28, Dync2i2, E2f3, Ebag9, Eef1d, Efna2, Egflam, Eif1ad, Eif2s3y, Eif3i, Eif4a1, Eif4a2, Eif4e, Eipr1, Eloc,
Entpd6, Ephb3, Ephx4, Epm2aip1, Ercc6, Eri3, Esco2, Esr1, Evx2, Exoc1, Exosc7, Fabp4, Fabp6, Fam13b, Fam220a, Fam47e, Fam81a, Fam89a, Fars2, Fbrsl1, Fbxl16, Fbxo38, Fbxo39, Fbxw8, Fcgbp,
Fhl4, Fign, Flrt1, Flt3, Fmc1, Fndc9, Fos, Foxc2, Foxe1, Foxf1, Foxf2, Foxi2, Frs2, Fstl5, Fundc1, Fut4, Galnt11, Gap43, Gcm1, Gdf1, Gfi1, Ghitm, Glrb, Glrx3, Gnal,
Gnb1, Gnb5, Gng3, Gng4, Gnpnat1, Gon4l, Gpc6, Gpm6b, Gpn2, Gpr19, Grpel1, Gsdme, Gsta4, Gstm5, Gtf2a1, Gtf3a, Gtpbp2, Guf1, Guk1, H2-K1, H2-T3, H2aj, H4c11, H4c2, H4c4,
Hamp, Hao1, Hccs, Hcfc1, Hdac5, Hfm1, Hic2, Hinfp, Hivep3, Hmgb2, Hmgcs2, Hmox2, Hmx2, Hoxa1, Hs2st1, Hsf4, Hsp90b1, Hspa1l, Htr4, Htra2, Ica1, Icmt, Iffo2, Ifngr1, Ift172,
Ift54, Ighmbp2, Igsf9, Ihh, Ik, Il17d, Il19, Il22, Impdh1, Inafm1, Ing1, Ing5, Ints4, Iqsec3, Irx2, Islr2, Itga9, Itgb6, Jam2, Josd1, Junb, Kbtbd11, Kcnb1, Kcnk3, Kctd1,
Kctd15, Kdm2a, Kdm4b, Kdm6a, Kdm7a, Kif16b, Kif1a, Kif22, Kif4, Kifc3, Klc4, Klk8, Kndc1, Krt19, Krtap15-1, Krtap3-1, Larp6, Leng9, Letm1, Lgr4, Lias, Liat1, Lig4, Limk2, Lipc,
Lipg, Lman2l, LOC100504473, Lpin2, Lrrc32, Lrrc4, Lrrc58, Lrrc73, Lrwd1, Ltap1, Ltf, Lypla1, Lyrm4, Macir, Maco1, Macroh2a2, Mad2l1bp, Magee2, Man1c1, Manba, Maneal, Map2k2, Map2k4, Map3k9, Mapkap1,
Mapkapk3, Marcks, Mars2, Maz, Mccc2, Mcidas, Mcm4, Mcm7, Mctp2, Mcur1, Med22, Med30, Med4, Mef2d, Mest, Mgll, Mid1ip1, Mif-ps6, Mink1, Mis18bp1, Mkks, Mkrn2, Mlh1, Mmd, Mon2,
Mospd3, Mpdz, Mrgpra9, Mrpl16, Mrpl2, Mrpl21, Mrpl43, Mrpl58, Mrps18b, Msh6, Msi2, Mt1, Mthfr, Mtmr1, Myh9, Myl1, Mzt2, N4bp2l2, Naa40, Napg, Naprt, Nars1, Natd1, Ncoa1, Ndc1,
Ndnf, Ndor1, Ndufa12, Ndufa2, Ndufb2, Necap1, Nek1, Nelfb, Neurl1b, Nf1, Nhp2, Nkx6-1, Nkx6-2, Nol4, Nos1, Notch1, Nphp1, Nptx2, Nr1h2, Nr2c2ap, Nrarp, Nsd3, Nsdhl, Nudcd3, Nudt1,
Nudt16, Nudt18, Nudt7, Nudt9, Nufip2, Numbl, Oat, Odc1, Ofcc1, Or2t45, Or52s1b, Or5an10, Or5m3, Or5p66, Or8c20, Orc6, Osbpl2, Osbpl6, Osr2, Pabpc1, Pabpc5, Pafah2, Paics, Pals1, Paqr3,
Pard6a, Parp4, Pccb, Pcdh7, Pcdhac2, Pcnt, Pcsk9, Pdcd5, Pde10a, Pde3b, Pde8a, Pdlim5, Pdx1, Pdxp, Pdzd11, Pfkfb3, Pgap4, Pgm1, Pgm2l1, Phex, Phf10, Phf20l1, Phox2a, Pi4k2a, Pias1,
Pias4, Pick1, Pigr, Pik3r3, Pitx2, Pkm, Pkn1, Pak1, Plagl1, Plcxd2, Plin5, Plk1, Plscr1, Pnkd, Pnkp, Pola2, Poldip3, Pole4, Polg, Polh, Polr1c, Polr2a, Pomk, Pop4, Ppara, Ppat,
Ppdpf, Ppib, Ppp1r10, Ppp1r14b, Ppwd1, Prdm1, Prkaca, Prkdc, Prkra, Prkx, Prmt7, Prpf6, Prss35, Psmb1, Psmb4, Psmb9, Psmc3, Psmg2, Ptpn5, Ptprg, Ptrh2, Pura, Qser1, R3hdm2, Rab31,
Rab34, Rab42, Rab5c, Rb1, Rbm22, Rbm45, Rbm4b, Rbmxl2, Rcbtb1, Rcc2, Rccd1, Rce1, Rcor1, Rel, Rela, Rell1, Relt, Rgl3, Rgs4, Rhox10, Ric1, Rictor, Rims4, Rmnd1, Rmnd5b,
Rn4.5s, Rnf144b, Rnf17, Rnf34, Rnpepl1, Rogdi, Rpa3, Rpl13a, Rpl35, Rpl37a, Rpl7a, Rpl9, Rplp0, Rplp1, Rpp25, Rpp38, Rps11, Rps3, Rsbn1, Rsrp1, Rtn4r, Rxrg, Saal1, Samd10, Sap30l,
Saxo6, Sds, Scamp1, Scd1, Scd3, Scg2, Scrn3, Sdcbp, Sdf4, Sebox, Sec11a, Sec16a, Sec22c, Sele, Selenom, Selenos, Sema6b, Senp5, Sez6l, Sfxn2, Sgf29, Sh3bgrl3, Sh3gl1, Sh3rf3, Shisa6,
Shmt1, Shprh, Siah2, Sidt1, Sike1, Sim1, Slc10a3, Slc14a1, Slc15a2, Slc16a10, Slc27a6, Slc29a1, Slc2a3, Slc32a1, Slc35a2, Slc39a14, Slc66a3, Slc7a1, Slc7a6os, Slc9d1, Slu7, Slx4ip, Smad7, Smarca5, Smc2,
Smg8, Smpdl3a, Smpdl3b, Smtnl2, Snord116, Snord116l1, Snord116l2, Snrnp27, Snrpd3, Snx3, Sod2, Sox12, Sox17, Sox21, Sox9, Spata17, Spatc1l, Spink10, Mucl2, Sptssa, Srd5a1, Srebf1, Srrm2, Sstr1, Ssx2ip,
Stard3, Stat3, Stat6, Steap2, Stk11, Stk32a, Stom, Strap, Suclg1, Sumf2, Sumo3, Swsap1, Synm, Syt1, Syt13, T, T2, Tada3, Taf11, Tafa5, Tagap1, Tap1, Tbc1d9b, Tbl1xr1, Tbp,
Tcea1, Tceal8, Tdp2, Tent5a, Terf1, Tet1, Tfap2c, Tfdp2, Tgfbr2, Tgif1, Thbd, Tigar, Tigd5, Timm44, Tm7sf3, Tmed2, Tmed4, Tmem127, Tmem134, Tmem161a, Tmem170b, Tmem192, Tmem234, Tmem243, Tmem50a,
Tmem59l, Tmem64, Tmem87b, Tmem9b, Tmod2, Tnrc6b, Tnrc6c, Tob1, Trappc12, Trappc6a, Trim25, Trim32, Trim37, Trim58, Trmt1l, Trmt44, Trp53i13, Trp53inp2, Tsc1, Tsc22d1, Tstd3, Twnk, Txn2, Ubap2, Ubap2l,
Ube2e2, Ube2o, Ube2w, Ubn2, Ubr4, Ucn, Ufsp2, Ugt1a5, Unkl, Uqcc1, Urm1, Usp15, Usp22, Usp29, Usp47, Utp14b, Vamp7, Vat1l, Vegfb, Vmn1r68, Vmn2r3, Vmp1, Vps35, Vps36, Vps37b,
Blm, Wdr1, Wdr45, Wdr75, Wdr95, Wee2, Wnt16, Xpo5, Zbed3, Zbtb2, Zbtb35, Zbtb8os, Zc3h12a, Zc3h6, Zcchc2, Zcchc7, Zdhhc25, Zdhhc3, Zeb2, Zfhx4, Zfp1004, Zfp1005, Zfp142, Zfp169, Zfp202,
Zfp217, Zfp277, Zfp3, Zfp335, Zfp408, Zfp41, Zfp426, Zfp454, Zfp474, Zfp592, Zfp597, Zfp644, Zfp667, Zfp672, Zfp69, Zfp703, Zfp772, Zfp871, Zfyve19, Zglp1, Zmym1, Zscan2, Zup1
